Therapeutic Target Database, clinical trial target

Drugs by highest clinical status
Phase 1/2: AAV-AQP1
Investigative: [14C]TEA (inhibitor)

Function: Forms a water-specific channel that provides the plasma membranes of red cells and kidney proximal tubules with high permeability to water, thereby permitting water to move in the direction of an osmotic gradient.
Class: Major intrinsic protein
Synonyms: Water channel protein for red blood cells and kidney proximal tubule; Urine water channel; CHIP28; Aquaporin-CHIP; AQP-1
Gene: AQP1
Target: Aquaporin-1 (AQP1)
